Gene list: Lung-non-classical monocyte
Species: Homo sapiens
Database: Harmonizome dataset Tabula Sapiens Gene-Cell Associations
Description: non-classical monocyte from lung associated with CL_0000875 (Tabula Sapiens)
Set type: cell type
Association: gene-cell type associations by differential expression of gene across cell types
Measurement: gene expression by RNA-seq

Genes (100):
CXCL10 SIGLEC10 ABI3 C5AR2 CD300A RNASE6 FGL2 NFE2L3 CXCL9 MS4A6A CSF1R GPBAR1 RNF144B ITGAX MS4A4E AIF1 LRRC25 CD163 COTL1 SLC11A1 ADGRE2 PTPRJ TNFRSF1B FPR3 SAP30
C3AR1 TLR1 NAGA TBXAS1 MAFB GNGT2 MERTK FCER1G CARD16 HCLS1 CLEC7A GPR34 SLC43A2 SH2B3 LPCAT2 PAG1 LILRB1 BID LYN IFNGR1 DOK2 LPAR6 CYTH4 THEMIS2 C5AR1
SH3TC1 IFI30 SH3BP2 CD84 ARRB2 ATP8B4 MFSD1 PILRA HSPBAP1 PYCARD PLB1 RIN3 CXCL16 PPP1R17 ADCY7 SECTM1 UCP2 CASP1 AMPD2 PLEKHO2 SLC7A7 IGSF6 ZGLP1 IL10RA MYD88
ZEB2 TIPE2 CD4 NAAA AP1S2 ACRBP DAGLB RNF149 SLC1A3 ARRB1 CD302 CARD9 FAM110A ARAP1 PSTPIP2 CACNA2D4 HMOX1 UNC93B1 CASP5 IL13RA1 TTYH3 ST8SIA4 TYROBP CAMK1 CD86
